# SP110 (SP110 nuclear body protein)

Organism: Homo sapiens
Source: ChEA3, GTEx co-expression library
Content: the 300 genes whose expression follows the factor's most closely across GTEx samples

Co-expressed genes (300):
RAC2, SNX20, VAV1, SASH3, LYN, FERMT3, MX2, WAS, IFNAR2, GMIP, LAPTM5, CD53, PTPN6, GPSM3, LAT2, LINC00528, ARHGAP30, GPR132, APBB1IP, PIK3CD, TRIM21, MOB3A, GPR65, NMI, ST8SIA4,
PSMB9, ACAP1, CXorf38, IL2RG, CORO1A, TASL, DOCK2, TRAF3IP3, PIK3R5, DOK3, RGS19, CD37, LIMD2, ARHGAP25, NCF1, BIN2, PIK3CG, BTK, FGD3, COTL1, GRK6, LSP1, PSMB8-AS1, ADAM8, GIMAP2,
IRF2, NCF1C, IKZF1, TLR6, DOK1, RHOG, PLEK, PSTPIP1, IL12RB1, PTPN22, STK4, RIN3, THEMIS2, RINL, ARHGAP15, ITGB2-AS1, CYTH4, CYBC1, TBC1D10C, BATF, FMNL1, ARHGDIB, WIPF1, CD300A, MYD88,
IGFLR1, LY86, IL27RA, GRAP2, NCF1B, LRRC25, ARL11, LCP2, NCF2, ARHGAP45, JAK3, CEACAM21, HLA-B, ZBP1, GMFG, DENND1C, SIPA1, PATL2, NRROS, SIGLEC7, STK17B, ARPC1B, CARD8-AS1, CGAS, TNFSF13B,
MICB, PPCDC, RAB8A, HCLS1, MEFV, LITAF, UNC13D, TLR1, TBXAS1, ARHGAP9, AOAH, ISG20, HCST, MFNG, SPI1, CD300LF, RUBCNL, LCP1, PPP1R18, VASP, ARRB2, IL10RB, CFP, TAGAP, TNFSF8,
ICAM3, LILRB3, PELATON, HBB, CYBA, RASGRP4, CD33, MIR3667HG, RNASET2, INPP5D, HCK, PARVG, ANXA2R, APOBR, MYO1F, SIRPB1, CLEC4A, ZDHHC18, RILPL2, NCF4, MYO1G, ANKRD44, LST1, CYTIP, ELF4,
LILRA1, GNGT2, ADGRE2, CD86, NCKAP1L, PGS1, SHKBP1, EVI2B, STK10, FYB1, C16orf54, MSL3, APOBEC3D, SCLT1, ZNF394, SELPLG, C19orf38, TYROBP, HSH2D, CEACAM3, CD300C, ITGB2, CARD16, PCED1B-AS1, FGR,
C5AR2, ARID3A, PTPRC, RPS6KA1, CCR1, PILRA, PRAM1, LINC01841, APOBEC3G, MCTP2, SOWAHD, STX11, SAMSN1, CASP4, HBA2, GRAP, OSCAR, CSF2RA, PLCG2, CRLF3, QTGAL, RIPOR2, P2RY8, SYK, ZNF586,
LILRB2, DEF6, ADGRG3, GPR141, SHISAL2A, TRIM25, RNF149, RASAL3, ALOX5, SECTM1, IGSF6, RELT, S100Z, DDX60L, TREM1, LILRA6, GAPT, ITGAM, APOBEC3A, SIGLEC14, LINC00877, ABI3, SIGLEC5, ADGRE5, CDC42SE1,
HLA-C, BST1, PDE6G, CASP1, IRF7, SIGLEC9, SP140, JAML, TIPE2, CARD9, DPEP2, ITGAL, RHOH, CR1, CD300LB, ARPC4, H3-3A, SLFN12L, TNFRSF10C, VIM-AS1, SLC15A3, IL17RA, C1orf162, ADGRE3, FCGR2A,
TNFRSF9, SLAMF6, FFAR2, AKNA, TREML2, TMEM71, CNPY3, RNF166, SIRPB2, CSF2RB, SIT1, FPR2, UNC93B1, LINC00937, SCML4, GRB2, HELB, LILRA2, CASP8, BACC1, TPK1, ITGAX, TGFB1, DOK2, MEF2B,
MXD3, RNASEK, TSPOAP1-AS1, XPO6, NCR1, UBASH3A, PSMB10, ALPK1, S1PR4, NFE2, DLEU2, CKLF, LCK, MILR1, ZNF101, NHSL2, CYBB, AP5B1, PPM1M, FCER1G, SLC12A9, CD244, SENCR, SMAP2, LINC01410
